Organism: Canis lupus familiaris
Source: Gene Ontology annotations
Aspect: biological process
Evidence codes: IBA biological aspect of ancestor; IEA electronic annotation

Genes annotated directly (2):
- RFLNA (refilin A): involved in, IEA
- RFLNB (refilin B): involved in, IBA; IEA

GO term: negative regulation of chondrocyte development
Any process that decreases the rate, frequency, or extent of the process whose specific outcome is the progression of a chondrocyte over time, from its commitment to its mature state. Chondrocyte development does not include the steps involved in committing a chondroblast to a chondrocyte fate.
Identifier: GO:0061182
Parent terms: is a negative regulation of cell development; is a negative regulation of chondrocyte differentiation; is a regulation of chondrocyte development
Regulates: negatively regulates chondrocyte development
